Organism: Homo sapiens
Source: Enrichr library GeneSigDB
Set type: gene signatures transcribed from tables of published papers
Resource: https://pubmed.ncbi.nlm.nih.gov/22110038/

Genes (46):
- OAS1 (2'-5'-oligoadenylate synthetase 1)
- CD59 (CD59 molecule (CD59 blood group))
- EFHC1 (EF-hand domain containing 1)
- IGKV3-20 (immunoglobulin kappa variable 3-20)
- RTP4 (receptor transporter protein 4)
- EFEMP1 (EGF-like fibulin extracellular matrix protein 1)
- OASL (2'-5'-oligoadenylate synthetase like)
- NR4A2 (nuclear receptor subfamily 4 group A member 2)
- KRT15 (keratin 15)
- GSN (gelsolin)
- STOM (stomatin)
- FZD7 (frizzled class receptor 7)
- AGTR1 (angiotensin II receptor type 1)
- SERPINI1 (serpin family I member 1)
- IGLC3 (immunoglobulin lambda constant 3 (Kern-Oz+ marker))
- TUBA1A (tubulin alpha 1a)
- ISG15 (ISG15 ubiquitin like modifier)
- ZIM2 (zinc finger imprinted 2)
- CXCL10 (C-X-C motif chemokine ligand 10)
- PHACTR2 (phosphatase and actin regulator 2)
- OAS3 (2'-5'-oligoadenylate synthetase 3)
- IFIT1 (interferon induced protein with tetratricopeptide repeats 1)
- LEPR (leptin receptor)
- STAT1 (signal transducer and activator of transcription 1)
- CXCL11 (C-X-C motif chemokine ligand 11)
- CDKN1C (cyclin dependent kinase inhibitor 1C)
- KCNMA1 (potassium calcium-activated channel subfamily M alpha 1)
- JCHAIN (joining chain of multimeric IgA and IgM)
- HLA-DPA1 (major histocompatibility complex, class II, DP alpha 1)
- RP6-74O6.2
- IGHG1 (immunoglobulin heavy constant gamma 1 (G1m marker))
- IGKV1D-13 (immunoglobulin kappa variable 1D-13)
- SERPINA6 (serpin family A member 6)
- RSAD2 (radical S-adenosyl methionine domain containing 2)
- CDC42BPA (CDC42 binding protein kinase alpha)
- FHL1 (four and a half LIM domains 1)
- LEF1 (lymphoid enhancer binding factor 1)
- IFIH1 (interferon induced with helicase C domain 1)
- RNASE4 (ribonuclease A family member 4)
- SLCO3A1 (solute carrier organic anion transporter family member 3A1)
- THBD (thrombomodulin)
- TNFSF10 (TNF superfamily member 10)
- IFI27 (interferon alpha inducible protein 27)
- DIO1 (iodothyronine deiodinase 1)
- CHST15 (carbohydrate sulfotransferase 15)
- COLEC12 (collectin subfamily member 12)

Set: 19225562-TableS2
Study: PMID:19225562
